Phenotype: abnormal Langerhans cell morphology
Species: Mus musculus
Database: Mouse Genome Informatics, Mammalian Phenotype annotations of single-gene genotypes
Description: any structural anomaly of a stellate dendritic cell of myeloid origin, that appears clear on light microscopy and has a dark-staining, indented nucleus and characteristic inclusions (Birbeck granules) in the cytoplasm; Langerhans cells are found principally in the stratum spinosum of the epidermis, but they also occur in other stratified epithelia and have been identified in the lung, lymph nodes, spleen, and thymus
Identifier: MP:0008117
Parent terms: is a abnormal myeloid dendritic cell morphology
Child terms with annotated genes: abnormal Langerhans cell number (12)

Genes whose perturbation gives this phenotype (4):
- Ahr (aryl-hydrocarbon receptor): Ahr<tm1Bra>/Ahr<tm1Bra> PMID:19454665
- Hpse (heparanase): Hpse<tm1.2Mdh>/Hpse<tm1.2Mdh> PMID:24532362
- Csf1 (colony stimulating factor 1 (macrophage)): Csf1<op>/Csf1<op> PMID:16444257
- Cd207 (CD207 antigen): Cd207<tm1Mal>/Cd207<tm1Mal> PMID:15601833; Cd207<tm2.1Mal>/Cd207<tm3.1(HBEGF/EGFP)Mal> PMID:15894281

Further genes annotated to more specific terms (10):
- Csf1r (colony stimulating factor 1 receptor)
- Chd9 (chromodomain helicase DNA binding protein 9)
- Hbs1l (Hbs1-like (S. cerevisiae))
- Ttc7 (tetratricopeptide repeat domain 7)
- Itgb6 (integrin beta 6)
- Tnfsf11 (tumor necrosis factor (ligand) superfamily, member 11)
- Mgl2 (macrophage galactose N-acetyl-galactosamine specific lectin 2)
- Runx3 (runt related transcription factor 3)
- Il34 (interleukin 34)
- Tgfb1 (transforming growth factor, beta 1)
